GO term: phospholipase C inhibitor activity
Species: Mus musculus
Database: Gene Ontology annotations
Description: Binds to and stops, prevents or reduces the activity of the enzyme phospholipase C.
Identifier: GO:0160186
Parent terms: is a phospholipase inhibitor activity
Aspect: molecular function
Evidence codes: ISO sequence orthology

Genes annotated directly (1):
- Snap91 (synaptosomal-associated protein 91): enables, ISO
